# CCNJ

Organism: Homo sapiens
Source: miEAA, miRTarBase mature

microRNAs (6):
hsa-let-7b-5p hsa-miR-125b-5p hsa-miR-142-3p hsa-miR-16-5p hsa-miR-205-5p hsa-miR-98-5p
